Organism: Homo sapiens
Source: Harmonizome dataset DisGeNET Gene-Disease Associations
Set type: disease
Association: gene-disease associations curated from genetic association studies
Measurement: genetic association by data aggregation from genome-wide association and other genetic association studies

Genes (16):
APP, BECN1, BNIP3, CHAT, HIF1A, HNF1A, JAK2, MAOB, PDP1, PSEN1, SLC19A2, SLC19A3, SLC22A1, SLC35F3, TKT, WFS1

Set: Beriberi
Link: https://www.disgenet.org/browser/0/1/0/C0005122
